negative regulation of immune response
Xenopus tropicalis, Gene Ontology annotations

Any process that stops, prevents, or reduces the frequency, rate or extent of the immune response, the immunological reaction of an organism to an immunogenic stimulus.

Identifier: GO:0050777
Synonyms: down regulation of immune response; down-regulation of immune response; downregulation of immune response
Parent terms: is a negative regulation of immune system process; is a negative regulation of response to stimulus; is a regulation of immune response
Regulates: negatively regulates immune response
Child terms with annotated genes: negative regulation of type 2 immune response (2); negative regulation of inflammatory response to antigenic stimulus (1); negative regulation of innate immune response (12)
Aspect: biological process
Evidence codes: IEA electronic annotation

Genes annotated directly (1):
- pdcd1 (programmed cell death 1): acts upstream of or within, IEA

Further genes annotated to more specific terms (15):
acod1, acod1la, acod1lb, cactin, il23r, il27ra, LOC100485144, LOC101731378, LOC108648819, mkrn2, nlrc3, nlrc5, parp14, parp14.2, trafd1
